Gene set: endopeptidase activity (GO:0004175)
Species: Caenorhabditis elegans
Database: WormEnrichr library GO Molecular Function 2018
Set type: genes annotated to a Gene Ontology molecular function

Genes (102):
R07E3.1 asp-9 spg-7 R09F10.1 C32B5.7 aph-2 pas-1 lgmn-1 mig-17 pbs-3 asp-8 lat-2 F26E4.3 Y40H7A.10 fce-2 asp-1 cpz-1 mppa-1 cpr-4 csp-1 Y71H2AM.25 pbs-1 pbs-2 cpr-6 asp-5
eelo-2 rom-4 hop-1 pbs-5 asp-17 pbs-7 fce-1 tag-196 mppb-1 ZK430.5 asp-4 asp-19 atg-4.1 usp28 cpl-1 grd-2 pas-6 hrg-7 kpc-1 rom-3 F15D4.4 cpr-8 ucr-1 atg-4.2 Y67H2A.7
math-33 asp-12 rpn-2 pas-3 asp-6 asp-3 egl-3 aph-1 sep-1 cpr-5 bli-5 tra-3 asp-13 Y56A3A.2 Y71H2AR.2 pbs-6 T05H10.1 bli-4 asp-18 tag-329 rpn-1 Y51A2D.1 nas-37 pas-2 asp-14
asp-15 F32H5.1 cpr-1 spe-4 ced-3 K02E7.10 cpz-2 Y65B4A.2 pbs-4 C32B5.13 lat-1 asp-16 Y51A2D.8 Y113G7B.15 aex-5 sel-12 pas-5 cpr-2 trpp-12 pas-4 cpr-9 cpr-3 W07B8.4 usp-5 asp-7
asp-2 pas-7
